Organism: Homo sapiens
Source: Enrichr library Enrichr Users Contributed Lists 2020
Set type: gene lists contributed by users
Resource: https://maayanlab.cloud/Enrichr

Genes (772):
ABCC9, ABCD3, ABCG4, ABCG5, ABCG8, ABHD4, ABT1, ACE, ACOT4, ACTR6, ACVRL1, ADAD2, AGBL5, AIG1, AKNA, AKR1D1, ALKBH8, AMELX, AMELY, AMMECR1L, ANAPC4, ANKFY1, ANKRD1, ARAP3, ARHGAP10,
ARHGEF15, ARHGEF3, ASB15, ASPM, ATAD5, ATF6B, BCL2, BEND7, BRAP, BRS3, BTG3, C1S, C2, CA2, CA9, CACNB1, CACNG6, CADM3, CALR3, CAMP, CAP2, CAPN15, CAPN3, CARD9, CASZ1,
CATSPER4, CAV1, CBS, CCDC22, CCDC69, CCDC83, CCDC85B, CCL18, CCL21, CCL3, CCL3L1, CCL3L3, CCNB1, CCR5, CCR7, CCT5, CD177, CD19, CD209, CD8B, CD8B2, CD9, CDC42, CDC42EP1, CDH26,
CDH5, CDK15, CDK3, CDKN1A, CDKN2A, CDRT4, CDS1, CDX4, CENPB, CENPV, CEP70, CFD, CFDP1, CHMP1A, CHRM4, CHRNA3, CHRNB4, CIB4, CIDEB, CLASP1, CLDN7, CLEC1A, CLINT1, CLK4, CLMP,
CLUH, CNNM4, CNOT10, CNPY4, CNR1, CNRIP1, CNTN3, COLEC10, COMMD6, COPS5, COTL1, COX6A1, COX7C, COX8A, CPT1A, CR1, CR1L, CREBZF, CREG2, CRH, CRHBP, CRHR1, CRNN, CRX, CTBP1,
CTH, CTNNB1, CTNND2, CTSL, CTSO, CTSV, CUX1, CXADR, CXCL13, CYB561D2, CYB5R3, CYBB, CYC1, CYP11A1, CYP2A13, CYP2A6, CYP2A7, CYP2C18, CYP2C19, CYP2C9, CYP3A43, CYP3A5, DCK, DCTN2, DCTN3,
DCTN4, DDR1, DDX3X, DDX6, DECR1, DEFB125, DES, DFFB, DHCR24, DHFR, DHFR2, DHODH, DHPS, DLG2, DLK2, DLX2, DLX4, DNAI2, DNAJA4, DNAJB12, DNAJC13, DNAJC15, DNAJC5, DNASE2B, DNPH1,
DPEP2, DPYSL2, DRP2, DSEL, DUSP16, DUSP18, DZIP3, EDA2R, EEFSEC, EFHD2, EFNA2, EFR3A, EHMT1, EIF4A2, EIF4B, ELAC2, ELMOD2, ELOVL1, ELOVL4, ELOVL5, EMC2, EMD, EMILIN1, EN1, ENPP1,
ENPP3, EP400, EPC1, EPHA1, EPPK1, EPS8L2, ERLIN1, ERMP1, ESPL1, EVC, EXOC3, EXT1, FAIM2, FAM114A2, FAM151B, FAM167A, FAM180A, FAM181B, FANCA, FBXW10, FBXW10B, FCER1A, FCHO1, FCRL2, FCRL3,
FCRL5, FERD3L, FGL1, FJX1, FKTN, FN3K, FUS, FZR1, G6PC2, GAN, GDF10, GFRA4, GGT1, GGT2P, GGT3P, GGTLC1, GGTLC2, GGTLC3, GJD3, GLIPR1L1, GNB4, GNPNAT1, GNRHR, GOT1L1, GP1BB,
GPHB5, GPR146, GPR26, GPR3, GRB2, GREM1, GRIP2, GRPR, GRSF1, GSK3B, GTSE1, HEPH, HEXIM1, HIF3A, HMGA1, HNRNPAB, HNRNPM, HOMEZ, HPCAL4, HRC, HS3ST1, HS3ST3B1, HSPA12B, IFIH1, IFT172,
IGF1, IKBKE, IKZF2, IL2RG, IL4I1, ILKAP, INTS5, IPPK, ITGB7, JMJD7-PLA2G4B, KCTD6, KIF22, KIF2B, KIR2DL1, KIR2DL2, KIR2DL3, KIR2DL4, KIR2DL5A, KIR2DL5B, KIR2DP1, KIR2DS1, KIR2DS2, KIR2DS3, KIR2DS4, KIR2DS5,
KIR3DL1, KIR3DL2, KIR3DL3, KIR3DP1, KIR3DS1, KLC2, KLF7, KLHL10, KLHL15, KLHL25, KLHL41, KLK7, KPNA1, KRT14, KRT4, KRT71, KRT74, L2HGDH, L3MBTL4, LAMA5, LAMTOR5, LCP1, LIN28B, LINC02210-CRHR1, LIPG,
LIPI, LIPN, LMBR1, LMNA, LRRC4C, LY6G5B, LYPLA1, LYRM9, LZIC, MAF, MAF1, MAG, MAGED2, MAN2C1, MAP3K8, MAPK3, MATN1, MC5R, MCOLN1, MDM4, MED19, MED26, MEOX2, MICA, MICB,
MIER3, MLH1, MLLT11, MLLT6, MMP1, MOAP1, MOK, MORC2, MPP4, MPPE1, MRPL22, MRPL35, MRPS16, MRPS30, MS4A5, MS4A6A, MS4A6E, MS4A7, MTCH2, MTHFSD, MYL1, MZF1, NAA10, NAA16, NCK2,
NCOA5, NDEL1, NECAB1, NEK11, NELL2, NEUROD4, NEUROG2, NGB, NGDN, NICN1, NLRX1, NMNAT1, NQO1, NRG3, NSUN7, NUDT17, NUP188, NUP62CL, NUP85, NXN, OGT, OR1C1, OR5A1, OR5B21, OR6C3,
OR8B2, OR8B3, OR9Q2, OTOS, P2RY12, PANX3, PAPOLG, PAPPA2, PARP12, PAX1, PAX7, PBX4, PCCA, PCDH10, PCDH15, PCDH9, PCDHA3, PCDHB16, PCSK6, PCTP, PDE3A, PDE4B, PDE6B, PDE6H, PDE8A,
PDE9A, PDIA4, PDLIM2, PECAM1, PEPD, PEX14, PEX6, PFKFB2, PGAM1, PGAM4, PGD, PHB2, PHEX, PHF8, PHKG2, PHYH, PIGF, PIK3CB, PIKFYVE, PILRB, PINK1, PITPNC1, PKN1, PLA2G2A, PLA2G4B,
PLCB2, PLCB4, PLTP, PMF1, PMF1-BGLAP, PML, POGK, POLD4, POMP, POPDC1, POU4F1, POU6F2, PPARD, PPID, PPIP5K2, PPM1A, PPM1G, PPOX, PPP1CA, PPP1CB, PPP1CC, PPP1R14D, PPP1R3A, PPP1R3D, PPP1R7,
PPP2R3A, PPP2R5A, PPP2R5B, PPP2R5C, PPT1, PRB1, PRB2, PRB3, PRB4, PRH1, PRH2, PRKCE, PRKG1, PRM3, PRODH, PROP1, PROS1, PRPH, PRPS1, PRRX1, PSD, PSEN1, PSEN2, PSMB4, PSMB8,
PSMD13, PTBP2, PTGFR, PTGS2, PTHLH, PTK2B, PTPDC1, PTPN2, PTPN6, PURB, PWP1, PXMP4, PXN, PYGL, QSOX2, RAB11FIP2, RAB17, RAB22A, RAB27B, RAB3C, RABGAP1, RABIF, RAD23B, RAG1, RAG2,
RAI1, RALA, RALGDS, RANGAP1, RAP2C, RARRES2, RASA1, RASGRF1, RASGRF2, RASGRP4, RBBP8, RBKS, RBM33, RBM45, RBMS1, RCOR3, RDM1, RDX, RELA, REN, RFNG, RGN, RGS18, RHEB, RHOU,
RICTOR, RNASE2, RNASE3, RNASE4, RNF185, RNF24, RNF39, RNPS1, ROCK1, RORB, RPE65, RPL15, RPN1, RPN2, RPRD2, RPS6KB1, RPS6KL1, RPUSD4, RRAS, RRBP1, RRP36, RSBN1L, RTN4R, RXRG, S100A3,
S100A9, SAA4, SAP30BP, SAYSD1, SCD, SCGN, SCN7A, SCN9A, SCPEP1, SCRIB, SCRN3, SCUBE1, SDHB, SDHD, SEC31A, SEMA3C, SERPINA1, SERPINB9, SERPINF1, SERPINI2, SETD1B, SEZ6L, SH3GLB1, SHH, SIL1,
SLC13A3, SLC1A1, SLC1A2, SLC1A6, SLC24A4, SLC26A4, SLC26A6, SLC2A5, SLC30A5, SLC35F1, SLC35F5, SLC46A2, SLC4A3, SLC4A4, SLC5A7, SLC6A1, SLC6A12, SLFN12, SLFN12L, SMAP2, SMARCA1, SMARCA2, SMARCB1, SNAI1, SNRPB2,
SNTA1, SNX11, SOAT1, SOD1, SOS2, SOSTDC1, SOX17, SP2, SP3, SPAG8, SPATA20, SPMAP2, SRD5A1, SRPRB, SRR, SRY, STAT5A, STAT5B, STK24, STOM, SUGP1, SULT1E1, SUN2, SUPT20H, SUSD5,
SYDE1, SYNPO, SYT14, SYT4, TBC1D32, TBC1D5, TCFL5, TEAD3, TEKT3, TET1, TFAP2C, TGFB1I1, TIMCC, TMC6, TMEM147, TMEM151A, TMEM17, TMEM204, TMEM61, TMPRSS3, TMPRSS5, TMUB1, TNFSF18, TNS3, TOB2,
TOMM40, TOR1B, TRAF3IP2, TRAFD1, TRAPPC3, TRIM25, TRIM43, TRIM43B, TRIM49, TRIM49B, TRIM49C, TRIM49D1, TRIM49D2, TRIM51, TRIM51G, TRIM59, TRIM64, TRIM64B, TRIM64C, TRIM67, TRIM77, TRIOBP, TSEN34, TSKS, TTC39A,
UBE2E1, UBE2F, UBE2U, UBE2Z, USP29, USP37, VAMP8, VAPA, VPS16, VPS33B, VPS35, VPS37D, VTN, VWA1, VWDE, WDFY4, WDR5, WFDC11, WNK1, WNK2, WNK4, WNT5B, XPO4, XYLT1, ZBTB1,
ZBTB11, ZBTB16, ZBTB25, ZBTB46, ZBTB47, ZC3H11A, ZC3H11B, ZC3H14, ZC3H4, ZER1, ZFC3H1, ZFYVE1, ZIC1, ZMAT3, ZMYND10, ZNF124, ZNF136, ZNF212, ZNF319, ZNF335, ZNF365, ZNF408, ZNF410, ZNF429, ZNF431,
ZNF446, ZNF454, ZNF48, ZNF486, ZNF506, ZNF551, ZNF574, ZNF585A, ZNF585B, ZNF670, ZNF679, ZNF689, ZNF709, ZNF722, ZNF735, ZNF786, ZNRF3, ZPBP2, ZSCAN5A, ZSCAN5B, ZSCAN5C, ZSCAN5DP

Gene list: Bacteria fraction
